OVOL2 (ovo like zinc finger 2)
Homo sapiens, ChEA3 tissue library, breast

Content: genes co-expressed with the factor in samples of this tissue

Co-expressed genes (300):
SFTPA3P IGKV3OR2-5 OR6C74 COX6CP11 IGKV2-19 AC079112.1 RP1-232L24.5 RP11-165D20.1 MTND4P3 KRT8P50 PIGQP1 OR9I1 KRTAP5-3 VN1R70P COX6CP3 GS1-542M4.3 SIGLEC26P IGHV3-76 TBC1D21 RP11-769N21.2 RP11-552J9.11 CTD-2028E8.1 AC068287.1 RP11-564H18.1 RP11-18M17.1
MAGEB6B IGKV2-38 GLB1L2 GAPDHS BDH2P1 KRTAP4-4 PPP3R2 AC010975.2 KRTAP9-4 OR10R1P CT47B1 CDRT15P14 UQCRHP4 KRTAP9-9 TAS2R16 RP11-178C3.7 CTD-2319I12.9 CTB-179I1.3 CLDN25 BP-2168N6.1 RP11-407A16.1 RP11-583F24.4 MROH2B RP1-20N18.4 AC093106.4
NPBWR1 RP1-192P9.1 RP11-305E17.4 RP4-666O22.3 RP11-215C7.3 RP1-154J13.2 OR5T1 PPIAL4E RP11-38O23.7 OR4L1 OR5BB1P CTD-2194F4.2 RP11-541M12.3 MTND4P10 OR52I2 VN1R67P OR1B1 PPP1R10P1 KCND3 OR4F28P RP4-614C10.5 RPS26P56 IGLVIV-53 APOBEC1 AF213884.1
RP11-464I4.1 RP11-10F11.4 OR1Q1 DEFB118 XCL2 FAM90A23 RP11-492O8.1 URAD RPL7P31 TAAR3P GLDCP1 ZNF788P PHF7 PKMP4 AC016894.1 RP13-147D17.1 NMNAT1P5 QTRT1 RPS3P2 PPP2R2DP1 SOX1 HNRNPFP1 RP11-498E11.2 RP11-814M22.2 ART2BP
AJAP1 H2AC11 FAM47B MTND5P8 TAS2R9 PEX12P1 KNOP1P3 UBE2NP1 KRT18P58 PNPT1 AC004006.2 MSRB1P1 ARHGAP25 PRMT8 KRT18P54 RP11-28O3.1 TRAV3 TMPPE HADHAP1 OR1L3 CH507-216K13.1 ZWILCH WNT4 AC087762.1 CTD-2522B17.8
RP13-88F20.1 CTD-2616J11.15 EXOC5P1 RP11-527L4.9 ABHD17AP6 TRIM80P KRT125P RP11-583F24.3 RP11-552J9.1 OR10G6 PA2G4P1 LAPTM4BP1 RP5-967N21.2 GRAMD4P4 C16orf78 SLC25A38P1 RP11-255A11.4 RP11-375N15.1 OR1L1 TRIM51BP RP11-321E2.5 RPS3AP3 C2orf69P1 PIK3R6 RP11-747H12.1
VN1R5 EEF1DP6 OTX2 SRGAP3 RP11-46I8.4 NDUFB4P5 ZNF366 CT47A11 OR2T7 RP11-344N17.15 MYBPC2 POM121L2 AC000078.5 ENPP7P12 PCOTH IGHV3-33-2 IGKV2D-38 HMGB1P18 RP11-571M6.15 NKAIN1P1 FAM166AP5 RP11-471G13.2 RAC1P5 HMGN1P28 ALPI
RP11-384B12.3 GHC-602D8.2 HPCA RP11-147I11.1 LKAAEAR1 ACSM5P1 RP11-154P18.2 OR2T4 OR7L1P IGHVIII-76-1 PRSS50 RP11-369K17.2 RP11-404K5.3 RP11-6K23.1 RP11-459O16.7 CNN2P7 LINC00265-2P CBL RP11-409C19.2 PRDX4P1 CIR1P3 SLC9B1P1 RP11-552J9.9 TAS2R8 RP11-125A15.3
RP11-693I21.1 RP11-445P17.5 CTD-2571L23.9 AC007389.2 TOP3BP1 MRPS21P8 RP13-347D8.7 AADACL4 PRR25 RP3-355L5.3 RP11-285M22.2 SLC15A5 ASS1P10 MTND4P33 RP11-93M12.1 IGKV2-18 CEP72 C11orf40 AQP7P5 KRTAP10-1 SSU72L5 DEFB121 SRD5A1P1 PRMT7 ELMO2P1
NPIPB7 RPL31P20 RIT2 AP000435.3 RP11-159H20.3 RPL23AP80 OPN1MW2 MROH5 RP11-206F17.2 NDUFA12P1 RP1-223D17.1 FOXK2 KRT16P4 RPS26P24 RP13-77O11.8 SSX15P RP11-504E21.1 NMNAT1P4 AKR1B10P2 KRTAP4-12 FEM1AP3 L34079.2 SAGE2P RP11-301M17.1 AC009474.1
AC092162.2 GPRASP1 KCNC1 ISLR2 RP11-126O22.11 SPAM1 ARIH2P1 RP11-294C11.3 AC003958.1 KRT41P OR4A41P CRYGFP KRTAP11-1 CHMP4A AC007064.29 KCNN2 LRRC53 DGKK BNIP3P20 AC004062.2 CTA-963H5.5 RP11-115N12.1 HSPA8P17 RP11-126O22.2 RP11-177C12.1
LCN15 RP11-87N24.1 RIBC2 BTF3P14 JAKMIP1 IGHV3-79 CRHR1 DUX4L29 GCNT1P2 NPVF SPATA31B1P MAGEC3 FAM8A6P GS1-164F24.1 LYARP1 S100PBP UBE2V1P6 RP11-281J9.1 RP1-321E8.5 AC021106.1 SLC9B1P2 NIPA2P1 MTND5P35 RP5-908D6.1 RP11-603K19.1
